# PMC8792531-13073 2022 1013 MOESM6 ESM.xlsx-10 HEK SARS 0 01 RIComFDR 0 25-SARS-Co-V2 Reinfection MOI 0 01 Extended EPHA3

Organism: Homo sapiens
Source: Enrichr library Rummagene kinases
Set type: gene sets mined from supplementary tables of open-access papers
Resource: https://rummagene.com/

Genes (30):
- SLC30A1 (solute carrier family 30 member 1)
- PKHD1L1 (PKHD1 like 1)
- ZDHHC5 (zDHHC palmitoyltransferase 5)
- ERGIC3 (ERGIC and golgi 3)
- SLC33A1 (solute carrier family 33 member 1)
- FBXW10 (F-box and WD repeat domain containing 10)
- TBC1D7 (TBC1 domain family member 7)
- EDC4 (enhancer of mRNA decapping 4)
- INTS12 (integrator complex subunit 12)
- CCDC28A (coiled-coil domain containing 28A)
- URAD (ureidoimidazoline (2-oxo-4-hydroxy-4-carboxy-5-) decarboxylase)
- TP53 (tumor protein p53)
- TLNRD1 (talin rod domain containing 1)
- DECR1 (2,4-dienoyl-CoA reductase 1)
- TSC2 (TSC complex subunit 2)
- NTN1 (netrin 1)
- INTS6 (integrator complex subunit 6)
- NAGPA (N-acetylglucosamine-1-phosphodiester alpha-N-acetylglucosaminidase)
- DNM2 (dynamin 2)
- GUCY2D (guanylate cyclase 2D, retinal)
- ALG5 (ALG5 dolichyl-phosphate beta-glucosyltransferase)
- DISP2 (dispatched RND transporter family member 2)
- ANKFY1 (ankyrin repeat and FYVE domain containing 1)
- BAX (BCL2 associated X, apoptosis regulator)
- PDIA6 (protein disulfide isomerase family A member 6)
- ERICH6B (glutamate rich 6B)
- ITFG2 (integrin alpha FG-GAP repeat containing 2)
- LYSET (lysosomal enzyme trafficking factor)
- WDR35 (WD repeat domain 35)
- FBXW10B (F-box and WD repeat domain containing 10B)

Study: PMC8792531
